Organism: Mus musculus
Source: Alliance of Genome Resources curated wild-type expression
Aspect: anatomical structure

Genes expressed here (8):
- Dlx5 (distal-less homeobox 5): (TS12, RNA in situ) PMID:10433912
- Fgfr1 (fibroblast growth factor receptor 1): (TS12, RNA in situ) PMID:1321062
- Jun (Jun proto-oncogene, AP-1 transcription factor subunit): (TS12, RNA in situ) PMID:12798298
- Pecam1 (platelet/endothelial cell adhesion molecule 1): (TS12, RNA in situ) PMID:7956830
- Sall1 (spalt like transcription factor 1): (TS12, RNA in situ) PMID:14613977
- Sfn (stratifin): (TS12, RNA in situ) PMID:14613977
- Sox1 (SRY (sex determining region Y)-box 1): (TS12, immunohistochemistry) PMID:9550729
- Tcf12 (transcription factor 12): (TS12, RNA in situ) PMID:15018808

Further genes annotated to more specific terms (1):
- Crabp1 (cellular retinoic acid binding protein I)

Structure: posterior pro-rhombomere neural fold
Identifier: EMAPA:16159
Parent terms: is a future hindbrain neural fold; part of posterior pro-rhombomere
Child terms with annotated genes: posterior pro-rhombomere neural crest (1)
